dihydroorotate dehydrogenase activity
Canis lupus familiaris, Gene Ontology annotations

Catalysis of the reaction: (S)-dihydroorotate + A = AH(2) + orotate.

Identifier: GO:0004152
Parent terms: is a oxidoreductase activity, acting on the CH-CH group of donors
Child terms with annotated genes: dihydroorotate dehydrogenase (quinone) activity (1)
Aspect: molecular function
Evidence codes: IBA biological aspect of ancestor; IEA electronic annotation

Genes annotated directly (1):
- DHODH (dihydroorotate dehydrogenase (quinone)): enables, IEA; IBA
